NKX2-4 (NK2 homeobox 4)
Homo sapiens, ChEA3 tissue library, colon

Content: genes co-expressed with the factor in samples of this tissue

Co-expressed genes (300):
TRAV33, RP11-440D17.6, AMELX, PRELID3BP1, NF1P8, RP11-160C18.2, APOBEC4, HNRNPA1P25, KRASP1, PPDPFL, RP11-378J18.10, RBM8B, TOMM20L, SRP72P2, RP11-146E13.5, HNRNPCL2, CLCN1, PRB1, HNRNPCL4, IRS4, HMGA1P8, CHRNA9, CST4, SAXO1, HNRNPA3P3,
PMCH, RSPH6A, CENPS-CORT, PMM2P1, RAB6C, CLTRN, EEF1DP3, AC114755.7, LCE1E, COXFA4L2, KRT18P16, MTND2P16, YBX1P6, EIF3LP2, HNRNPA1P55, HMGN2P4, VGLL1, FSCN2, SFTA2, CFAP210, GPR152, RP1-172H20.4, ASS1P10, RP11-184C23.1, CCDC198,
RPP30, GPR19, TXN, C19orf33, SYT8, ANXA4, RP11-516A11.1, SDCBPP3, HM190170.1, CCDC33, HNRNPA3P8, NUPR1, RP11-157G21.2, AKAP7, IL36R, SNX5P1, PGBDF, VPS29, SEC61G, RP1-34B20.21, AKIP1, PRSS1, POMP, ST13P4, C17orf67,
CEP15, DHCR7, SYNGR4, AC243687.1, AC241377.1, CHCHD3, MRPS10, SAXO4, H4C5, AC011999.1, TSACC, RP11-548K23.11, RDM1, GTPBP8, ZKSCAN8P1, RPL27A, ACTRT3, CT476828.21, CT476828.5, KRT8P22, RUMY2, PFDN4, UBE2V2, PLA2G2F, SFT2D1,
SAMD15, ZCWPW1, LIPE, CARS1, HNRNPA3P12, RIT1, ATP6V1B1, ZNF572, CDKN2A, LIN7C, ROPN1, ZBBX, EXOSC8, GPR158, ZBTB45P2, HIRIP3, HNRNPA1P21, HOXC4, SLC7A5P2, CDK8, ALX1, KAAG1, RP11-613M10.9, CKS1B, ARLN,
RLIMP1, CNIH4, CATSPERE, RP11-111F16.2, CFAP45, GJB7, RPS26, UPK3B, GAGE1, POLR3F, SPATA12, CENPN, RPL4P2, BHLHE41, RP11-277P12.6, THUMPD2, NACA2, COX20P1, PDCD10, PLEKHA8P1, HTATSF1P2, SAP30, THAP10, PRSS30P, AC022182.2,
NOL11, RNF183, HIKESHI, MRPL13, OR51E1, THAP12P3, TRIM80P, RPL21P7, HNRNPRP1, SLC16A4, CFAP300, LEKR1, CHCHD7, HDAC1, MAGEA1, ZNF607, RIBC1, TPM3, CALML4, NPM1P33, RELL2, USP17L7, NUS1P1, LCN2, TPPP3,
SLC6A10P, SVIP, JSRP1, COMMD6, TATDN1, LGALS2, CSAG1, RP3-407E4.4, TPT1P4, POLR2K, NPM1P42, KPTN, NOL3, NDC80, TEX30, ERLN, FUNDC1, ALG1L1P, KRT75, EMC2, UBE2T, RPS3AP46, RASSF10, SRP14, HNRNPA1P22,
MRPS33, NUP62CL, SLIRP, PCLAF, ZHX1-C8orf76, IQUB, ETFB, RP11-578F21.1, RPL34, MPL, KRT8P5, XPA, YBX1P10, GAL3ST1, IMMP2L, SCEL, PDCD5, ENY2, CELA3B, ACYP1, ATRIP, XRCC6P5, RP11-1012A1.4, RAD51B, RPP38,
TTC17, ANXA9, ISY1, HNRNPA1P59, C1D, OSGEPL1, MAGOHB, RP11-432B6.3, HSPA8P11, NMUR2, DUS4L, IGSF1, MTIF3, CDC26, ARL3, PHB1, TSG101, ATAD2, CTTN, MDH1B, SGO1, SERF1B, OLIG2, MRPL33, FOXO3B,
PSMC3IP, HSPA9, SOHLH2, C1orf74, FRG1, XRCC4, MSL3B, H4C8, XRCC6P2, TMEM18, DEPDC4, PRG4, ACTN4, RPAP3, DNAAF4, UCHL3, AL358852.1, CETN2, PDCL3, HCG4P3, CLCA2, MND1, SCOC, MIX23, LRIF1,
MTFR2, LRRC10B, MRPL57, RP11-315D16.2, PLRG1, RAB33B, FAM229B, TMEM258, IL34, IGFBP6, CFAP100, CAMTA1, FSTL4, F5, ACTL6A, SNUPN, HOXC6, KRT8P21, TMC1, INSIG2, CEBPG, GLUD2, DNAJC24, RPL28, ASPHD1
